Phenotype: abnormal endochondral bone ossification
Species: Rattus norvegicus
Database: Rat Genome Database, Mammalian Phenotype annotations
Description: anomaly in the process of the formation of bone by the replacement of cartilage tissue with mineralized bone
Identifier: MP:0008272
Parent terms: is a abnormal bone ossification

Genes whose perturbation gives this phenotype (1):
- Prkg2 (protein kinase cGMP-dependent 2): PMID:19149413
